Set: NUP50
Species: Homo sapiens
Database: Enrichr library BioPlex 2017
Set type: proteins that physically interact with the named protein or belong to its complex
Resource: http://bioplex.hms.harvard.edu/

Genes (28):
RNGTT, WDHD1, ARID2, PBRM1, KPNA5, BOD1L1, TP53BP1, KPNB1, KPNA4, SMARCD2, SMARCC2, KIF18B, FBXO28, KPNA6, KLHL7, CDCA2, BCL7B, PHF10, CXXC1, BRD7, SMARCD3, KPNA1, SPOP, SMARCD1, SETD1A,
NUP153, KPNA2, KIFC1
